Organism: Danio rerio
Source: Alliance of Genome Resources disease annotations
Evidence codes: IEA electronic annotation

Associated genes (7):
- myh11a (myosin, heavy chain 11a, smooth muscle): implicated via orthology, IEA based on MYH11 (Hsa)
- myh11b (myosin, heavy chain 11b, smooth muscle): implicated via orthology, IEA based on MYH11 (Hsa)
- nup35 (nucleoporin 35): implicated via orthology, IEA based on Nup35 (Mmu)
- ptena (phosphatase and tensin homolog A): implicated via orthology, IEA based on Pten (Mmu)
- ptenb (phosphatase and tensin homolog B): implicated via orthology, IEA based on Pten (Mmu)
- spry2 (sprouty RTK signaling antagonist 2): implicated via orthology, IEA based on Spry2 (Mmu)
- tlx2 (T cell leukemia homeobox 2): implicated via orthology, IEA based on Tlx2 (Mmu)

Further genes annotated to more specific terms (14):
acta2, chrm3a, chrm3b, erbb3a, erbb3b, flna, lmod1a, lmod1b, myl9a, myl9b, mylka, mylkb, rrm2b, sgo1

Disease: intestinal pseudo-obstruction
A colonic disease that is characterized by bowel obstruction resulting from impairment of the muscle contractions that move food through the digestive tract.
Identifier: DOID:0080072
Synonyms: chronic idiopathic intestinal pseudo-obstruction; chronic intestinal pseudo-obstruction; chronic intestinal pseudoobstruction; deficiency of argyrophil myenteric plexus; enteric neuropathy; familial visceral neuropathy, autosomal recessive
Parent terms: is a colonic disease; is a ileus; is a nervous system disease
Child terms with annotated genes: chronic atrial and intestinal dysrhythmia (1); megacystis-microcolon-intestinal hypoperistalsis syndrome (11); mitochondrial DNA depletion syndrome 8A (1); neuronal intestinal dysplasia type A (2); X-linked chronic idiopathic intestinal pseudo-obstruction (1); Familial Visceral Myopathy (11)
